GO term: general transcription initiation factor binding
Species: Macaca mulatta
Database: Gene Ontology annotations
Description: Binding to a general transcription initiation factor, a protein that contributes to transcription start site selection and transcription initiation.
Identifier: GO:0140296
Parent terms: is a transcription factor binding
Child terms with annotated genes: RNA polymerase III general transcription initiation factor binding (2); RNA polymerase II general transcription initiation factor binding (21); RNA polymerase I general transcription initiation factor binding (1); TBP-class protein binding (22)
Aspect: molecular function
Evidence codes: IEA electronic annotation

Genes annotated directly: enables, IEA (10):
HSF1, JUN, TP53, PSMC5, THAP7, THRA, BCL10, RELA, IGHMBP2, FOXF2

Further genes annotated to more specific terms (36):
- A0A1D5Q9P6
- AHR (aryl hydrocarbon receptor)
- AR (androgen receptor)
- BRF1 (BRF1 RNA polymerase III transcription initiation factor subunit)
- BRF2 (BRF2 RNA polymerase III transcription initiation factor subunit)
- BTAF1 (B-TFIID TATA-box binding protein associated factor 1)
- CAND2 (cullin associated and neddylation dissociated 2 (putative))
- CTDP1 (CTD phosphatase subunit 1)
- DRAP1 (DR1 associated protein 1)
- ERCC1 (ERCC excision repair 1, endonuclease non-catalytic subunit)
- ERCC4 (ERCC excision repair 4, endonuclease catalytic subunit)
- ESR1 (estrogen receptor 1)
- FBL (fibrillarin)
- GTF2A1 (general transcription factor IIA subunit 1)
- GTF2A2 (general transcription factor IIA subunit 2)
- GTF2B (general transcription factor IIB)
- GTF2E2 (general transcription factor IIE subunit 2)
- HNRNPU (heterogeneous nuclear ribonucleoprotein U)
- MTOR (mechanistic target of rapamycin kinase)
- NOP58 (NOP58 ribonucleoprotein)
- NR3C1 (nuclear receptor subfamily 3 group C member 1)
- NR3C2 (nuclear receptor subfamily 3 group C member 2)
- POLR1E (RNA polymerase I subunit E)
- RUVBL1 (RuvB like AAA ATPase 1)
- RUVBL2 (RuvB like AAA ATPase 2)
- TAF1 (TATA-box binding protein associated factor 1)
- TAF11 (TATA-box binding protein associated factor 11)
- TAF13 (transcription initiation factor TFIID subunit 13)
- TAF1L (TATA-box binding protein associated factor 1 like)
- TAF7 (TATA-box binding protein associated factor 7)
- TBP (TATA-box binding protein)
- TCF4 (transcription factor 4)
- UTF1 (undifferentiated embryonic cell transcription factor 1)
- YEATS2 (YEATS domain containing 2)
- ZBTB43 (zinc finger and BTB domain containing 43)
- ZNHIT6 (zinc finger HIT-type containing 6)
